GO term: protein-macromolecule adaptor activity (part 1 of 2)
Species: Homo sapiens
Database: Gene Ontology annotations
Description: An adaptor activity that brings together two or more macromolecules in contact, permitting those molecules to function in a coordinated way. The adaptor can bring together two proteins, or a protein and another macromolecule such as a lipid or a nucleic acid.
Identifier: GO:0030674
Synonyms: protein binding, bridging
Parent terms: is a molecular adaptor activity
Child terms with annotated genes: guanyl-nucleotide exchange factor adaptor activity (1); soluble NSF attachment protein activity (3); SNAP receptor activity (38); cytoskeletal adaptor activity (35); signaling adaptor activity (147); protein-membrane adaptor activity (77); ubiquitin-like protein reader activity (25); cargo adaptor activity (30); chromatin-protein adaptor activity (153); kinetochore adaptor activity (3); protein-RNA adaptor activity (40); molecular condensate scaffold activity (60); enzyme-substrate adaptor activity (202); autophagy cargo adaptor activity (4)
Aspect: molecular function
Further genes annotated only to more specific terms: 723
Evidence codes: EXP inferred from experiment; HDA high-throughput direct assay; IBA biological aspect of ancestor; IDA direct assay; IEA electronic annotation; IGI genetic interaction; IMP mutant phenotype; IPI physical interaction; ISS sequence or structural similarity; NAS non-traceable author statement; TAS traceable author statement

Genes annotated directly (203):
- ACAD9: enables, IDA (has input TMEM186; has input ECSIT; has input NDUFAF1) PMID:32320651
- ADAP2: enables, NAS PMID:14690521
- AIMP2: enables, IDA PMID:19131329
- AKIRIN2: enables, IDA PMID:34711951; IEA
- AMFR: enables, IMP (has input USP13; has input VCP) PMID:24424410
- ANK2: enables, ISS (occurs in heart)
- APH1A: enables, IMP PMID:12297508; IBA
- APH1B: enables, IMP PMID:12297508; IBA
- ARF6: enables, IDA (part of protein localization to plasma membrane; occurs in Golgi apparatus; has input CD36; directly positively regulates lipoteichoic acid immune receptor activity) PMID:37461827
- ARHGAP26: enables, IDA (part of mitophagy; occurs in mitochondrion; has input ABI2; directly positively regulates cytoskeletal adaptor activity) PMID:38081847
- ARPC4: contributes to, IPI with ARPC1B PMID:11162547
- ARRB1: enables, IDA (directly positively regulates microtubule motor activity) PMID:37209686; IDA (part of desensitization of G protein-coupled receptor signaling pathway; has input C5AR1) PMID:37209686; IDA (part of intraciliary retrograde transport; part of negative regulation of protein localization to ciliary membrane; has input GPR161; has input BBSome; directly positively regulates protein carrier activity) PMID:40384633; IDA (part of intracellular glucose homeostasis; part of cell surface receptor signaling pathway; has input ALDOA) PMID:40446798
- ARRB2: enables, IDA PMID:22810587; IDA (part of desensitization of G protein-coupled receptor signaling pathway; has input C5AR1) PMID:37209686
- ATP1B1 (ATPase Na+/K+ transporting subunit beta 1): enables, IDA (has input ATP1A1; occurs in sodium:potassium-exchanging ATPase complex; has input ATP1A2; occurs in sodium:potassium-exchanging ATPase complex; has input ATP1A3) PMID:10636900; IGI with ATP1A4 (occurs in sperm; occurs in sodium:potassium-exchanging ATPase complex; has input ATP1A4) PMID:16861705; IDA (occurs in kidney outer medulla cell; occurs in renal medulla; occurs in sodium:potassium-exchanging ATPase complex; has input UniProtKB:P05024) PMID:18075585
- ATP1B2: enables, IDA (has input ATP1A1; occurs in sodium:potassium-exchanging ATPase complex; has input ATP1A2; occurs in sodium:potassium-exchanging ATPase complex; has input ATP1A3) PMID:10636900; IDA (occurs in sodium:potassium-exchanging ATPase complex) PMID:19542013
- ATP1B3: enables, IDA (has input ATP1A1; occurs in sodium:potassium-exchanging ATPase complex; has input ATP1A2; occurs in sodium:potassium-exchanging ATPase complex; has input ATP1A3) PMID:10636900; IGI with ATP1A4 (occurs in sperm; occurs in sodium:potassium-exchanging ATPase complex; has input ATP1A4) PMID:16861705; IDA (occurs in sodium:potassium-exchanging ATPase complex) PMID:19542013
- BAG3: enables, IDA PMID:27884606
- BBS4: enables, IMP PMID:15107855
- BCL10: enables, IDA PMID:15125833
- BCL3: enables, IDA PMID:16306601
- BECN1: enables, IDA (part of autophagy; part of protein-containing complex assembly) PMID:25891078; IDA (part of autophagosome assembly; directly positively regulates 1-phosphatidylinositol-3-kinase activity) PMID:25891078; IBA; IEA
- BFAR: enables, IDA PMID:10716992
- BRCA2: enables, IDA (has input RAD51; part of DNA recombinase assembly; part of double-strand break repair via homologous recombination) PMID:12442171; IDA (has input RAD51; part of DNA recombinase assembly; part of double-strand break repair via homologous recombination) PMID:15937124; IDA (has input RAD51; part of DNA recombinase assembly; part of double-strand break repair via homologous recombination) PMID:17515903; IDA (has input RAD51; part of DNA recombinase assembly; part of double-strand break repair via homologous recombination) PMID:17515904; 3 more
- BRD9: enables, IDA (part of double-strand break repair via homologous recombination; occurs in site of double-strand break; has input RAD51; has input RAD54L; directly positively regulates ATP-dependent activity, acting on DNA) PMID:32457312
- CALR: enables, IDA (occurs in endoplasmic reticulum; has input HLA-A) PMID:35948544
- CCDC134: enables, IDA (has input STT3A; has input HSP90B1; part of negative regulation of glycoprotein biosynthetic process; occurs in endoplasmic reticulum lumen) PMID:39509507; IBA
- CD247: enables, IDA (has input ZAP70; part of T cell receptor signaling pathway) PMID:7509083
- CD3E (CD3 epsilon subunit of T-cell receptor complex): enables, IDA (has input ZAP70; part of T cell receptor signaling pathway) PMID:40592325; IEA
- CDYL: enables, IPI with REST, EHMT2 PMID:19061646
- CEP152: enables, IDA PMID:20852615
- CEP97: enables, IDA (part of negative regulation of cilium assembly; occurs in centrosome; has input CCP110) PMID:17719545
- CHIC2: enables, IMP PMID:36108743
- CHPF: enables, IDA PMID:41298522; IBA
- CHPF2: enables, EXP PMID:41298522; IDA PMID:41298522; IBA
- CNKSR1 (connector enhancer of kinase suppressor of Ras 1): enables, IDA PMID:14749388; IBA
- CNTLN: enables, IMP (has input CEP250; has input CEP68) PMID:24554434
- COL11A1: enables, NAS PMID:10486316
- COL11A2: enables, NAS PMID:10677296
- COL14A1: enables, NAS PMID:9427527
- COL19A1: enables, NAS PMID:1639419
- COL1A2: enables, IMP PMID:18375391
- COL8A2 (collagen type VIII alpha 2 chain): enables, NAS PMID:2019595
- COX7A2L: enables, IDA (has input respiratory chain complex IV; has input respiratory chain complex III; part of mitochondrial respirasome assembly) PMID:27545886; IDA (has input respiratory chain complex IV; has input respiratory chain complex III; part of mitochondrial respirasome assembly) PMID:30428348; IMP (has input respiratory chain complex IV; has input respiratory chain complex III; part of mitochondrial respirasome assembly) PMID:36198313; IBA
- CPT1A: enables, IDA (part of positive regulation of innate immune response; has input MAVS; has input ZDHHC4; directly positively regulates palmitoyltransferase activity) PMID:38016475
- CRADD (CARD and death domain containing adaptor protein): enables, IPI with CASP2 PMID:9044836
- CSNK2B (casein kinase 2 beta): enables, IDA (part of negative regulation of viral life cycle; occurs in chromatin; has input JUN; has input ARK2N; directly positively regulates DNA-binding transcription factor activity) PMID:31341047
- CSTPP1: enables, IDA (part of microtubule cytoskeleton organization; part of regulation of protein complex stability; occurs in centriolar satellite; has input TTLL1; has input TPGS2) PMID:34782749
- DDB1: enables, IPI with CUL4A, DET1 PMID:14739464
- DDX6: enables, IDA (has input EIF4ENIF1; has input GIGYF2; part of negative regulation of translation; has input EDC3; has input LSM14A) PMID:31439631
- DGCR8: enables, IDA (part of DNA damage response; has input MDC1; has input RNF168; directly positively regulates histone ubiquitin ligase activity) PMID:34188037
- DLG4: enables, ISS (part of positive regulation of synaptic transmission; occurs in cytoplasm)
- DYNC1LI1: enables, IDA PMID:30615611
- ECSIT: enables, IDA (has input NDUFAF1; has input ACAD9) PMID:33320993; IDA (has input ACAD9; has input NDUFAF1) PMID:34646991
- EHD4: enables, ISS (part of cell migration involved in sprouting angiogenesis; occurs in endothelial cell; occurs in adherens junction); IBA; IEA
- ELOF1 (elongation factor 1): enables, IDA (has input ERCC8; has input RNA polymerase II, core complex; part of transcription-coupled nucleotide-excision repair) PMID:38316879; IDA (has input UVSSA; has input RNA polymerase II, core complex; part of transcription-coupled nucleotide-excision repair) PMID:38316879
- ERCC2: enables, IPI with MNAT1, GTF2H2 PMID:11445587
- ERCC4: enables, IDA (part of nucleotide-excision repair; has input ERCC1; directly positively regulates single-stranded DNA endonuclease activity) PMID:32034146
- ERLEC1 (endoplasmic reticulum lectin 1): enables, IDA (part of ERAD pathway) PMID:21062743
- EXOC7 (exocyst complex component 7): enables, IDA (occurs in midbody; occurs in cleavage furrow; happens during mitotic telophase) PMID:16148947
- FADD: enables, IDA (has input CASP8; directly positively regulates cysteine-type endopeptidase activity) PMID:16762833; IDA (part of apoptotic signaling pathway; occurs in cytoplasmic side of plasma membrane) PMID:8565075; IEA
- FAF2: enables, IDA (has input G3BP1; has input VCP; part of cytoplasmic stress granule disassembly) PMID:34739333
- FAM120A: enables, IDA PMID:37595559
- FAM120A2P: enables, IDA (part of positive regulation of RNA splicing; part of positive regulation of lipid biosynthetic process; occurs in chromatin; has input SRSF1; directly positively regulates RNA binding) PMID:37595559
- FBXW7: enables, IDA PMID:12628165
- FKBP4: enables, TAS PMID:2378870
- FKBP5: enables, IDA (occurs in cytoplasm; has input PHLPP1; has input AKT1) PMID:28147277
- FLRT1: enables, NAS PMID:10644439
- FLRT2: enables, NAS PMID:10644439
- FLRT3: enables, NAS PMID:10644439
- FXYD2: enables, ISS (occurs in kidney outer medulla cell; occurs in renal medulla; occurs in sodium:potassium-exchanging ATPase complex; has input ATP1A1)
- GAS6 (growth arrest specific 6): enables, IDA PMID:21501828
- GATAD2A: enables, IDA PMID:12183469
- GMEB1: enables, IDA (part of negative regulation of apoptotic process; occurs in cytoplasm; has input CFLAR; has input USP40) PMID:31046799
- GORAB: enables, IDA PMID:30631079
- GPHN: enables, IMP (part of gamma-aminobutyric acid receptor clustering; occurs in dendritic spine; occurs in postsynaptic membrane; has input GABRA1; has input GABRG2) PMID:25025157
- GRB2: enables, IDA (directly positively regulates guanyl-nucleotide exchange factor activity) PMID:25870599; IDA (part of negative regulation of natural killer cell mediated cytotoxicity; directly positively regulates inositol-polyphosphate 5-phosphatase activity) PMID:25870599; IDA (directly positively regulates guanyl-nucleotide exchange factor activity) PMID:7539782; IEA
- HCFC1: enables, IPI with E2F1, KMT2E PMID:23629655
- HCST: enables, IDA (part of natural killer cell mediated cytotoxicity; has input VAV1; has input PIK3R1; has input GRB2; directly positively regulates guanyl-nucleotide exchange factor activity) PMID:16582911; IBA
- HSPA8: enables, IDA PMID:11559757; IPI with BAG2, STUB1 PMID:16207813; IDA PMID:2799391; IDA (has input NLRP3; part of protein targeting to lysosome involved in chaperone-mediated autophagy) PMID:36586411; 1 more
- ICE1: enables, IDA (has input ICE2; has input ELL; has input ZC3H8) PMID:23932780; IBA
- INSC (INSC spindle orientation adaptor protein): enables, IPI with F2RL2, GPSM2 PMID:16458856
- INTS4: enables, IDA (has input INTS9; has input INTS11) PMID:29471365; IDA (has input INTS9; has input INTS11) PMID:33548203; IBA
- INTS6: enables, IDA (has input integrator complex; has input PPP2CA) PMID:33243860; IDA (has input integrator complex; has input PPP2CA) PMID:34004147; IBA
- IQCB1: enables, IDA (part of cilium assembly; has input BBS5; has input BBS2) PMID:25552655; IDA (part of cytosolic ciliogenesis; occurs in centrosome; happens during mitotic G1 phase; has input USP9X) PMID:28498859
- IQSEC2: enables, IDA (directly positively regulates structural constituent of postsynaptic density) PMID:41123449
- IRGM (immunity related GTPase M): enables, IDA (part of positive regulation of autophagy; part of defense response to bacterium; part of protein-containing complex assembly) PMID:25891078; IDA (has input STX17; part of protein targeting to vacuole involved in autophagy; occurs in autophagosome membrane) PMID:29420192; IDA (has input NLRP3; has input SQSTM1; part of negative regulation of NLRP3 inflammasome complex assembly; occurs in autophagosome membrane; part of protein catabolic process) PMID:30612879; IDA (has input RIGI; has input SQSTM1; part of protein catabolic process; part of negative regulation of type I interferon production) PMID:32715615; 5 more
- IRGQ: enables, IDA (has input MHC class I protein complex; has input GABARAPL2; part of protein quality control for misfolded or incompletely synthesized proteins; part of substrate localization to autophagosome; occurs in lysosome) PMID:39481378; IDA (has input MHC class I protein complex; has input MAP1LC3B; part of protein quality control for misfolded or incompletely synthesized proteins; part of substrate localization to autophagosome; occurs in lysosome) PMID:39481378
- KANK1: enables, IDA PMID:27410476
- KRTCAP2: enables, IDA (has input STT3A; has input Sec61 translocon complex) PMID:28860277
- LAMP2: enables, IDA (part of chaperone-mediated autophagy; part of positive regulation of ferroptosis; has input GPX4; directly negatively regulates phospholipid-hydroperoxide glutathione peroxidase activity) PMID:40281343; IEA
- LRRC49: enables, IDA (part of microtubule cytoskeleton organization; occurs in microtubule; has input TTLL1; directly positively regulates tubulin-glutamic acid ligase activity) PMID:34782749
- LRRC4C: enables, ISS (part of positive regulation of excitatory synapse assembly; occurs in dendritic spine membrane; has input DLG4; directly positively regulates structural constituent of postsynaptic density); IEA
- LRRC7: enables, IDA PMID:39256359
- MAD2L2: enables, IDA (part of translesion synthesis; has input REV3L; has input REV1) PMID:20164194
- MAPT: enables, TAS PMID:28386764
- MAVS: enables, IDA PMID:16858409
- MEN1: enables, IDA PMID:20484083
- MICALL1: enables, ISS (part of cell migration involved in sprouting angiogenesis; occurs in endothelial cell; occurs in adherens junction); IEA
- MIMS2: enables, IDA PMID:36374104; ISS (part of positive regulation of heme biosynthetic process; occurs in erythroid lineage cell; occurs in mitochondrial inner membrane; has input FECH; has input PPOX); IEA
- MLPH: enables, IPI with RAB27A, MYO5A PMID:11980908
- MLST8: enables, IDA (has input MAPKAP1; has input MTOR) PMID:31085701
- MMS19: enables, NAS PMID:11279242
- MOB4: enables, IDA PMID:33633399
- MORC3: enables, IDA (part of antiviral innate immune response; occurs in PML body; has input PML; has input double-stranded DNA) PMID:27440897
- MORN3: enables, IDA (part of negative regulation of signal transduction by p53 class mediator; has input TP53; has input MDM2; has input SIRT1) PMID:29681526
- MSL1: enables, IDA (part of positive regulation of DNA-templated transcription; has input MSL3; has input KAT8; directly positively regulates histone H4K16 acetyltransferase activity) PMID:22547026; IBA
- MYO1F: enables, IDA (has input ATAT1; has input tubulin complex; part of alpha-tubulin acetylation; part of antifungal innate immune response) PMID:34301894; IDA (has input CGAS; has input KAT2A; part of positive regulation of cGAS/STING signaling pathway; occurs in plasma membrane) PMID:39694035
- NCK1: enables, IDA PMID:21707536
- NCSTN (nicastrin): enables, IMP PMID:12297508; IMP (has input PSEN1; has input PSEN2) PMID:12297508; IGI with APP, PSEN1 (has input PSEN1) PMID:12763021
- NIPSNAP1: enables, IDA (part of mitophagy) PMID:30982665; IBA
- NIPSNAP2: enables, IDA (part of mitophagy) PMID:30982665; IBA
- NLRP3: enables, IDA (has input NEK7; directly positively regulates molecular function activator activity) PMID:1189953
- NMD3: enables, IDA (has input XPO1; has input large ribosomal subunit) PMID:12773398
- NOLC1: enables, IDA PMID:26399832
- NUFIP1: enables, IPI with NOP56 PMID:17636026; IPI with SNU13 PMID:17636026; IPI with NOP58 PMID:17636026; IBA
- OPTN: enables, IPI with TBK1 PMID:25803835
- OSTC: enables, IDA (has input STT3A; has input Sec61 translocon complex) PMID:28860277; IBA
- PACSIN2: enables, ISS (part of cell migration involved in sprouting angiogenesis; occurs in endothelial cell; occurs in adherens junction; has input MGI:MGI:105870; has input MGI:MGI:1919619); IEA
